# RUFY2

Organism: Homo sapiens
Source: Harmonizome dataset Pathway Commons Protein-Protein Interactions
Set type: interacting protein
Association: protein-protein associations from low-throughput or high-throughput protein-protein interaction data
Measurement: association by data aggregation

RUN and FYVE domain containing 2.  (NCBI Entrez Gene Database, 55680)

Genes (7):
- UBD (ubiquitin like modifier D)
- EPHA3 (EPH receptor A3)
- SF3B3 (splicing factor 3b subunit 3)
- BMX (BMX non-receptor tyrosine kinase)
- DUSP23 (dual specificity phosphatase 23)
- HNF4A (hepatocyte nuclear factor 4 alpha)
- UBC (ubiquitin C)

Link: http://www.ncbi.nlm.nih.gov/gene/55680
